Organism: Mus musculus (genes given as human orthologs)
Source: Harmonizome dataset MPO Gene-Phenotype Associations
Set type: phenotype
Association: gene-phenotype associations from phenotyping studies of knockout mice
Measurement: association by various assays depending on phenotype

Genes (721):
ABCA1, ACACB, ACD, ACE, ACSBG1, ACSS1, ACTB, ACVR2A, ADCY3, ADCY8, ADCYAP1, ADCYAP1R1, ADGRL3, ADIPOQ, ADIPOR1, ADIPOR2, ADRA1B, ADRM1, AFP, AGPAT2, AGRP, AGT, AGTR2, AHR, AHSG,
AKAP5, AKR1C3, AKT1, AKT2, ALMS1, ALOX5, ALX3, AMH, ANGPTL6, ANK1, ANKRD11, ANKRD26, ANXA1, AP3B1, AP3D1, APBA2, APOA2, APOC3, APOE, AQP7, AR, ARNT2, ARRDC3, ASIP, ATF4,
ATP1A1, ATP4A, ATP4B, ATP5F1A, ATP7A, ATXN2, AVP, AVPR1A, AVPR1B, AZIN2, B4GALT1, BAD, BAG3, BBS1, BBS12, BBS4, BCAT2, BCL2L2, BDNF, BGLAP, BLOC1S4, BLOC1S5, BLOC1S6, BMAL1, BRAF,
BRD2, BRS3, BSCL2, BSND, C3, C5AR2, CACNA1A, CACNA1B, CACNA1D, CACNA1E, CAMKK2, CAND2, CARTPT, CASR, CAV1, CAVIN1, CBL, CBS, CBX6, CCDC80, CCKBR, CCL13, CD36, CD38, CDH13,
CDK4, CDKAL1, CDKN1B, CDKN2C, CDKN2D, CDO1, CEACAM1, CEBPA, CEBPB, CELF6, CERS6, CES1, CGA, CHD7, CHGA, CHGB, CHRM3, CHST10, CHST8, CIDEB, CIDEC, CLCN7, CLDN16, CLDN7, CLEC2D,
CLOCK, CNR1, COL1A1, COL5A3, CORT, CPE, CPT1C, CRBN, CREBBP, CRH, CRHR1, CRHR2, CRTC1, CRTC2, CRTC3, CRYM, CSF1, CSF2, CSHL1, CTF1, CTSB, CTSV, CUX1, CXCL14, CYB5R4,
CYBA, CYP11A1, CYP11B1, CYP11B2, CYP17A1, CYP19A1, CYP27B1, DBH, DDC, DDI2, DDR2, DDX20, DGAT1, DHCR7, DHH, DIO1, DIO2, DIO3, DISC1, DKK3, DLG4, DMBX1, DMD, DNAJC3, DOK1,
DPP4, DRD2, DRD3, DTNBP1, DUOX2, E2F1, EDN2, EGLN3, EGR1, EIF2AK3, EIF2S1, EIF4EBP1, EN1, EN2, EPAS1, ERBB3, ERCC1, ESR1, ESR2, FABP1, FABP2, FABP4, FABP5, FAM3B, FANCL,
FFAR1, FFAR2, FFAR3, FFAR4, FGF21, FGF23, FKBP4, FKBP5, FOXA1, FOXE1, FOXL2, FOXN1, FOXO1, FOXO3, FOXP2, FRK, FSHB, FSHR, FSTL3, FTO, FYN, FZD4, G0S2, G6PC3, GABBR1,
GAL, GALC, GALNT3, GAST, GATM, GCG, GCGR, GCK, GCKR, GCM2, GCNT4, GDF9, GGT1, GHR, GHRH, GHRHR, GHRL, GHSR, GIPR, GLIS3, GLP1R, GNAO1, GNAS, GNG3, GNG7,
GNRH1, GNRHR, GPAM, GPBAR1, GPD2, GPER1, GPR26, GPR3, GPR39, GPR68, GPRC6A, GRIA1, GRID2, GSK3B, GSTK1, GSTM5, GTF2IRD1, GUCY2C, GYS2, H6PD, HADH, HADHA, HAP1, HDC, HIF1AN,
HMGA1, HMGN1, HMGN3, HMX2, HMX3, HNF1A, HOXA5, HPGD, HPN, HPS1, HPS3, HPS4, HPS5, HRH1, HRH2, HRH3, HSD11B1, HSD11B2, HTR1A, HTR2C, IAPP, IDE, IFITM1, IGF1, IGF2,
IGF2R, IGFBP3, IKBKE, IL10, IL1B, IL1R1, IL6ST, ILDR1, ILDR2, INHA, INHBA, INHBB, INPP5K, INPPL1, INS, INSL5, INSM1, INSR, IP6K1, IRS1, IRS2, ITPRID2, JAK1, JUND, KCNA3,
KCNB1, KCNE2, KCNE3, KCNJ11, KCNJ6, KCNK3, KCNQ1, KDM3A, KHDRBS1, KISS1, KISS1R, KIT, KL, KLB, KLC2, KLF15, KMT2B, KPNA1, KPTN, LAMA2, LATS1, LCLAT1, LCMT1, LDLR, LEP,
LEPR, LEPROT, LGALS12, LHB, LHCGR, LHX3, LHX4, LHX9, LIF, LIN28A, LIPA, LIPC, LIPE, LMNA, LOC102723475, LPAR1, LPIN1, LRP2, LRP5, LRP6, LTB4R, LY6E, LYST, MAFA, MAGED1,
MAGEL2, MAOA, MAPK13, MAPK8, MAPK8IP1, MARK2, MARK3, MARK4, MBD5, MBOAT4, MC2R, MC3R, MC4R, MCHR1, MCOLN1, MECP2, MED1, MEN1, MEX3C, MGAM, MGAT4A, MGLL, MGP, MIER1, MIR184,
MIR375, MITF, MKKS, MLXIPL, MOGAT2, MPST, MRAP2, MRC1, MSTN, MTOR, MYG1, MYO7A, NCOA1, NCOA3, NCOR1, NCOR2, NEDD4L, NEIL1, NENF, NHLH2, NKX2-1, NKX6-3, NMU, NMUR2, NOS1,
NOS2, NOS3, NPAS2, NPBWR1, NPC1, NPEPPS, NPPA, NPR1, NPY1R, NPY2R, NPY4R, NPY5R, NPY6RP, NQO1, NR0B2, NR1H3, NR1H4, NR1I3, NR2C2, NR2F2, NR3C1, NR3C2, NR4A2, NR5A1, NR5A2,
NTF3, NTRK2, NUPR1, OAT, OCA2, OGN, OMA1, ONECUT1, OPA3, OPRM1, OSMR, OTX1, OTX2, PAH, PASK, PAX6, PAX8, PCBD1, PCMT1, PCSK1, PCSK2, PCYT1B, PDC, PDE10A, PDE3B,
PDE8A, PDE8B, PDK4, PDPK1, PDX1, PDYN, PEDS1, PEPD, PFKM, PGR, PHOX2A, PHOX2B, PIK3CA, PIK3CB, PIK3R1, PIK3R2, PIP4K2B, PITPNA, PITX2, PLA2G10, PLA2G1B, PLAT, PLEKHA1, PLIN1, PLIN2,
PLK4, PLSCR3, PMCH, PNLIP, PNMT, PNPLA2, PNRC2, POMC, POR, POU1F1, PPARA, PPARG, PPARGC1A, PPP1R3C, PREP, PRKAA1, PRKAA2, PRKAB1, PRKAB2, PRKAR2B, PRKCI, PRKG1, PRKN, PRL, PRLH,
PRLHR, PRLR, PROKR2, PROP1, PROX1, PSAP, PSEN1, PTDSS2, PTGER1, PTGER3, PTGS1, PTGS2, PTH1R, PTPN1, PTPRS, PTS, PTTG1, PYY, RAB27A, RAB27B, RAI1, RAPGEF3, RASGRF1, RBM4, RBMS1,
REN, RIMS2, RLN3, RNLS, RORA, RPS6, RPS6KA3, RPS6KB1, RUNX2, S100A10, SAFB, SAMD4A, SAT1, SCD, SCG5, SCNN1B, SCT, SCTR, SDC3, SEC61A1, SELENOM, SERP1, SERPINA12, SERPINA6, SERTAD2,
SGK1, SGMS1, SGPL1, SH2B2, SIDT2, SIGLEC15, SIK3, SIM1, SIRT1, SIRT3, SIRT6, SIX5, SLC12A1, SLC13A1, SLC13A5, SLC16A1, SLC16A2, SLC18A2, SLC19A2, SLC23A2, SLC25A13, SLC26A3, SLC27A5, SLC2A2, SLC2A4,
SLC2A8, SLC30A8, SLC34A1, SLC35D3, SLC39A14, SLC4A4, SLC4A5, SLC5A1, SLC5A10, SLC5A2, SLC6A19, SLC6A2, SLC6A4, SLC6A8, SLC7A11, SLC9A3, SLC9B2, SLCO1C1, SLITRK1, SMPD3, SNAP25, SNX5, SOCS2, SOCS3, SOD1,
SORBS1, SOX2, SOX3, SOX4, SPP1, SPR, SQSTM1, SRA1, SRGAP3, SRY, SST, SSTR2, SSTR5, STAR, STAT3, STAT5B, STAT6, STEAP4, STK39, STUB1, STX1A, STX4, SUCO, SULT1E1, TAAR1,
TACR1, TAF4B, TBC1D1, TBC1D4, TBX19, TCF7L2, TCIRG1, TDO2, TERF2IP, TFAP2B, TG, TGFB1, TGM2, TH, THRA, THRB, TIMP1, TIPARP, TLR2, TLR4, TLR5, TMEM64, TMPRSS2, TNC, TNF,
TNKS, TP53, TPH1, TPH2, TPO, TPST2, TRAF3, TRH, TRHR, TRPV4, TSHR, TTR, TUB, TUT4, TXNIP, TYK2, UBB, UBE2Q1, UBE3A, UBR3, UCN, UCN2, UCN3, UCP1, UCP2,
USH1C, UTP14C, VAV2, VAV3, VDR, VGF, VIP, VIPR2, VPS54, WDR37, WDTC1, WFS1, WHRN, WNK4, WRN, WWOX, XPA, ZBTB16, ZBTB20, ZEB1, ZMPSTE24

Gene list: abnormal hormone level
aberrant tissue or circulating concentration of any substance, usually a peptide or steroid, that has a specific metabolic regulatory effect on the activity or behavior of cells expressing a receptor for the hormone (Mammalian Phenotype Ontology, MP_0003953)
Link: http://www.informatics.jax.org/searches/Phat.cgi?id=MP:0003953
